Slender metacarpals
Homo sapiens, Human Phenotype Ontology gene annotations

Decreased width of the metacarpal bones (that is, reduced diameter).

Identifier: HP:0006236
Synonyms: Slender long bones of hand
Parent terms: is a Abnormal metacarpal morphology

Genes with this phenotype in their diseases (4):
- IHH (Indian hedgehog signaling molecule): brachydactyly type A1 (OMIM:112500)
- TOMM7 (translocase of outer mitochondrial membrane 7): Garg-Mishra progeroid syndrome (OMIM:620601, 1/1)
- KIF22 (kinesin family member 22): Spondyloepimetaphyseal dysplasia with joint laxity, leptodactylic type (ORPHA:93360, frequent)
- SCARF2 (scavenger receptor class F member 2): Van den Ende-Gupta syndrome (ORPHA:2460, frequent); van den Ende-Gupta syndrome (OMIM:600920)
